Organism: Rattus norvegicus
Source: Rat Genome Database disease ontology annotations
Evidence codes: ISO sequence orthology

Genes annotated directly (4):
- Thoc6 (THO complex subunit 6): ISO from ClinVar PMID:25741868
- Kcnq2 (potassium voltage-gated channel subfamily Q member 2): ISO from ClinVar PMID:28492532
- Kansl1 (KAT8 regulatory NSL complex subunit 1): ISO from ClinVar PMID:25741868
- Atp5mc3 (ATP synthase membrane subunit c locus 3): ISO from ClinVar; ISO from OMIM

Genes annotated directly: ISO from ClinVar (5):
- Ankrd11 (ankyrin repeat domain 11)
- Arid2 (AT-rich interaction domain 2)
- Kdm5b (lysine demethylase 5B)
- Kmt2c (lysine methyltransferase 2C)
- Pafah1b1 (platelet-activating factor acetylhydrolase 1b, regulatory subunit 1)

Disease: early-onset dystonia and/or spastic paraplegia
A dystonia characterized by variable onset of dystonia, spasticity, or both that has material basis in heterozygous mutation in the ATP5MC3 gene on chromosome 2q31.1.
Identifier: DOID:0070445
Synonyms: ATP5G3-ASSOCIATED DISORDER; DYTSPG
Parent terms: is a autosomal dominant disease; is a hereditary spastic paraplegia; is a dystonia
